Organism: Homo sapiens
Source: ChEA3 tissue library, skin
Content: genes co-expressed with the factor in samples of this tissue

Co-expressed genes (300):
FTLP3, SEC22B, TMEM35B, ACOXL, DMBT1L1, SYNJ2BP, POMP, SAR1A, LILRA2, GLRXP3, TMEM263, LSM12, RP11-288E14.2, NDUFV2P1, MED11, SKP1, LYL1, CNEP1R1, FAM114A1, SRP14, DPY30, POLN, CAPZA1, RP11-234B24.6, HSCB,
CAGE1, CLEC4C, SRPRB, RP11-196I18.3, SLC22A11, RP11-229P13.2, EMC4, MRPL36, APOL2, PSMB5, RP11-500M8.7, MRPL22, EEF1A1P8, ANXA2P2, SLC30A2, PSMB6, CHURC1-FNTB, G6PC1, C6orf62, FTLP2, PINLYP, SARNP, UQCC5, AP006285.1, AP006285.2,
KGD4, NDUFC2-KCTD14, PSMA5, PLPP5, ATP1A4, NDUFA6, EEF1A1P38, NBDY, OTUD6A, AC016712.1, NDUFB8, UNGP1, COPS6, CAMK2D, DACH2, C14orf119, GTF2A2, EXOC3L2, CHP1, CSTL1, EXOSC7, WASHC3, SEC22A, APIP, PSMB1,
RBMS3, Z97634.3, CYP3A43, RSPH10B2, ARF4, DNAJC3, MKRN9P, IFITM2, FTL, RP11-515E23.1, PPP1CB, EIF4EP2, LRRD1, NOS2P3, SDHD, RP11-566K19.12, PSME2P2, SVOP, MDS2, BICC1, ARID5B, CIROZ, NDUFV2, CNBD2, PPP2R5C,
ANXA2P1, CSNK1A1, IAH1, EEF1A1P14, ANXA2P3, GLRX, RAP2B, LAMTOR5, MYT1L, CYP17A1, RP11-745O10.4, RPS6P20, COX14, SLC39A11, AC005176.2, BEX3, NDUFB3, MMADHC, OSTC, MRPS11, RP11-49K24.6, TWSG1, NUDT19, MED31, E2F3P2,
DAD1, SMIM26, SCN11A, LRTM1, CYP20A1, SCNM1, MDH1, AC010886.2, CATSPERG, NDUFA3, FLJ42102, ZNF835, USE1, CTTN, RP11-362F19.2, ADAM29, COX16, PDHB, NLRP12, RPL15P2, COMMD1, PDZD11, ZNF969P, AC110926.4, RP11-64K7.1,
SNTG1, SYNPO2L, TMEM169, TCEAL1, RP11-111F16.2, FAM153CP, CIBAR1, TLR10, EPHA10, DPYSL2, FCRL2, ZFR2, MAST3, FMC1, EIF3I, RP11-553P9.1, RPL23AP87, RP11-9D8.1, GAPDHP1, LDHBP1, PSPN, TASL, RNF7, RP11-169K16.8, PDE6B,
SPCS2P4, KCTD19, AKIP1, C1GALT1C1, CWC15, GTF3C6, IFT25, PIP4K2A, COMMD9, PRDX3, RP11-480I12.9, SH2D6, MIER1, CABP4, CTC-543D15.1, RARS2, RP11-333E13.4, AC019109.1, MISO1, NQO1, CTD-2521M24.4, ACTG1P9, TVP23B, UBE4A, SCFD1,
SH3BGRL3, MRPS17, ACTG1P11, ACTG1P2, EEF1A1P26, CFAP97D1, AAMDC, CYP8B1, EEF1GP1, PRSS40A, ARHGDIG, IFT22, ACSL6, CTD-2063L20.1, MTRES1, TTC9C, FBXO6, EIF1AY, SULT2A1, RP11-267J23.1, ABCA17P, IFITM3, GAPDHP65, ZDHHC8BP, MED6,
PIGP, POLR3K, CISD1, TMEM179B, RHBG, PIGBOS1, PARK7, ATP5F1EP2, PNLIPP1, MRPL14, TERB1, TIMM23, LRRC37A5P, DNAJC18, SYNJ2BP-COX16, DPCD, FUT1, PHACTR2, THYN1, PNKD, TRIM5, CATIP, TOR1AIP2, NDUFA9, COMMD3-BMI1,
AK6, NYAP2, MRPS14, PDCD6IPP2, SRP19, TOMM5, RP11-113D6.10, MRPS33, ALG8, CACUL1, MRPL33, CCDC163, NDUFS4, KHDC1, MAST1, SLC30A7, ZNF385C, RP13-585F24.1, NANOGP1, ARSG, B3GNT6, ONECUT3, PAFAH1B2, DNAAF6, ARHGAP42P4,
PBOV1, ADRA1A, LYRM4, CCDC159, GSTT4, BSND, CCDC27, PADI4, ACTR10, TSPYL1, MRPL32, DNAJC15, PEX2, RP11-74M13.4, PSMB3, RPL21P127, DDAH1, RP11-466F5.6, MARCKS, AC156455.2, ZNF286A, FKBP1C, APOC1P1, ZBTB3, SRSF6

Transcription factor: ZNF880 (zinc finger protein 880)
